GO term: endodermal-mesodermal cell signaling
Species: Gallus gallus
Database: Gene Ontology annotations
Description: Any process that mediates the transfer of information from endodermal cells to mesodermal cells.
Identifier: GO:0003133
Synonyms: endodermal-mesodermal cell signalling
Parent terms: is a cell-cell signaling
Aspect: biological process
Evidence codes: IEA electronic annotation

Genes annotated directly (1):
- BMP2 (bone morphogenetic protein 2): involved in, IEA
